Set: Congenital Leukocyte Adherence Deficiency
Species: Homo sapiens
Database: Harmonizome dataset DisGeNET Gene-Disease Associations
Link: https://www.disgenet.org/browser/0/1/0/C0272187
Set type: disease
Association: gene-disease associations curated from genetic association studies
Measurement: genetic association by data aggregation from genome-wide association and other genetic association studies

Genes (14):
- RAC2 (Rac family small GTPase 2)
- ITGAM (integrin subunit alpha M)
- IL17A (interleukin 17A)
- CFTR (CF transmembrane conductance regulator)
- ITGB2 (integrin subunit beta 2)
- DLD (dihydrolipoamide dehydrogenase)
- FERMT2 (FERM domain containing kindlin 2)
- CARD9 (caspase recruitment domain family member 9)
- ITGAL (integrin subunit alpha L)
- FERMT1 (FERM domain containing kindlin 1)
- LAD1 (ladinin 1)
- COL17A1 (collagen type XVII alpha 1 chain)
- ARHGEF1 (Rho guanine nucleotide exchange factor 1)
- FERMT3 (FERM domain containing kindlin 3)
